Gene list: fatty acid metabolic process (GO:0006631)
Species: Saccharomyces cerevisiae
Database: YeastEnrichr library GO Biological Process 2018
Set type: genes annotated to a Gene Ontology biological process

Genes (19):
CRC1 HST4 HTD2 FAA2 SPS19 PEX11 SCS7 FAT1 PAH1 TSC13 TES1 HST3 CEM1 MCT1 OAR1 FAA3 ETR1 ELO3 HFA1
